# ETV3 (ETS variant transcription factor 3)

Organism: Homo sapiens
Source: ChEA3, Enrichr query co-occurrence library
Content: the 300 genes that most often appear with the factor in gene lists submitted for enrichment analysis

Co-occurring genes (299):
BHLHE40, EGR1, JUN, NCOA3, KLF6, ATF3, JUNB, FOS, DUSP12, FOSL2, TNFAIP3, GADD45B, HOOK2, MCL1, BCL6, DUSP5, CSRNP1, TRAF3, PFKFB3, REL, NFKBIA, CDKN1A, BTG2, HHAT, PXDN,
NFKBIZ, KLF4, IER5, NR4A3, DUSP6, MYC, TRIB1, ZFP36, CD83, NFIL3, IRF1, PDPK1, MAP3K8, MXD1, ARID5B, ZFP36L1, BTG1, NFKB1, NR4A2, LCOR, MAFF, ID2, SOCS3, ETS1, FEM1C,
DDIT4, LONP1, PPP1R15A, NAMPT, ZC3H12A, ERRFI1, HOOK1, EFNA2, HIVEP2, BRIP1, EGR2, KLF10, PRDM1, NR4A1, NFKB2, MELTF, CPEB4, PTGS2, SGK1, FOSB, GADD45A, RGS2, AHNAK, STAT3, HIF1A,
ETS2, IRS2, AURKB, PDE4B, SRCAP, BCL2L11, TIPARP, DUSP4, HECA, IER3, DLEC1, FOXO3, IRF2BP2, CTDSP2, SKIL, ZFP36L2, ID3, BIRC3, LRIG1, PMAIP1, CLIC4, ICAM1, PTGER4, SMAD7, PPP1R15B,
CHD6, MCM2, PELI1, VEGFA, KDM6B, JUND, TXNIP, DDR2, CITED2, AFF1, ADM, NEDD9, ARRDC3, PHLDA1, MEF2D, PNRC1, ITM2C, PRNP, SDC4, ABCA1, RHOB, RORA, RNF19B, COLEC11, IER2,
STAT1, JARID2, ARL5B, MARCKSL1, IL6ST, SLC2A3, EGR3, CPEB2, AGO2, THBS1, MRTFA, CEBPB, DUSP10, NDRG1, PIK3R1, CD44, IFRD1, CCND1, LDLR, MAP3K1, TGIF1, AHR, SMIM29, MAFB, PLK2,
INSIG1, PKN1, NOCT, PTP4A3, RELB, NFE2L2, ST3GAL1, CXCR4, JMJD1C, MKNK2, AFF4, CFLAR, RGS1, FLNB, ELL2, TFRC, NABP1, BCL3, TOB1, PLAUR, PLPPR3, SIK1, ARID5A, ELK4, ZBTB10,
DDIT3, RREB1, CELSR1, RUNX1, IVNS1ABP, DUSP2, SLC38A2, GATD3, SOD2, TCF7L2, NELL2, AKAP13, CD274, CXCL10, NR3C1, EHD1, TNFAIP2, SOX4, HBEGF, EPAS1, PIM3, HMOX1, ATXN1, NFAT5, SMAD3,
POLR1G, CREM, EMP1, IL7R, BCL2, XBP1P1, LMNA, TSC22D2, SLC2A1, ZC3H12C, ZFHX3, GDF15, PLK3, KLF3, FASN, SPRED2, DPYSL2, SPRY2, ETV6, GNA13, FOSL1, KLF9, N4BP1, MYLIP, IL1B,
SLC7A5, PDE4DIP, RASGEF1B, DNPEP, SLC7A11, RUNX3, SERTAD1, DNAJB1, MAF, MEF2C, SPSB1, KDM7A, B4GALT5, RAPGEF2, CCND2, KLF2, TSC22D3, ALCAM, DUSP16, SATB1, GLUL, PTPN1, RAB8B, HIVEP1, CEMIP2,
SLC38A1, PGAP3, SLC20A1, OSER1, JAG1, CSF1, FOXP1, DHX8, INHBA, TNIP1, SERPINE1, ATP2B1, CCL5, UBC, NRIP1, PTP4A1, RBMS1, BAG3, SPAG9, B3GNT2, ABTB2, SLC6A6, MEF2A, DDX21, MYH9,
EPHA2, KLF7, IFIT3, RND3, KLF5, FN1, VIM, IRAK2, GADD45G, HNRNPU, SLC30A1, ACTB, BMAL1, SLFN5, ETV5, TINAGL1, PRKCSH, IRF7, EZR, ELK3, S1PR1, STAT2, MAP2K3, NFATC2
